Hemorrhagic Disorders
Homo sapiens, Enrichr library DisGeNET

Set type: genes associated with a disease
Resource: https://www.disgenet.org

Genes (58):
- PARN (poly(A)-specific ribonuclease)
- GNAS (GNAS complex locus)
- SOS2 (SOS Ras/Rho guanine nucleotide exchange factor 2)
- F8 (coagulation factor VIII)
- RTEL1 (regulator of telomere elongation helicase 1)
- TERC (telomerase RNA component)
- A1CF (APOBEC1 complementation factor)
- TINF2 (TERF1 interacting nuclear factor 2)
- USB1 (U6 snRNA biogenesis phosphodiesterase 1)
- TBXA2R (thromboxane A2 receptor)
- F7 (coagulation factor VII)
- F2 (coagulation factor II, thrombin)
- C3 (complement C3)
- ALG2 (ALG2 alpha-1,3/1,6-mannosyltransferase)
- ORAI1 (ORAI calcium release-activated calcium modulator 1)
- NHP2 (NHP2 ribonucleoprotein)
- ASIP (agouti signaling protein)
- RRAS (RAS related)
- B4GALT1 (beta-1,4-galactosyltransferase 1)
- LYST (lysosomal trafficking regulator)
- AK3 (adenylate kinase 3)
- PLG (plasminogen)
- LZTR1 (leucine zipper like post translational regulator 1)
- TERT (telomerase reverse transcriptase)
- ASPM (assembly factor for spindle microtubules)
- BRAF (B-Raf proto-oncogene, serine/threonine kinase)
- DKC1 (dyskerin pseudouridine synthase 1)
- GNAQ (G protein subunit alpha q)
- HSD3B7 (hydroxy-delta-5-steroid dehydrogenase, 3 beta- and steroid delta-isomerase 7)
- CTC1 (CST telomere replication complex component 1)
- RIT1 (Ras like without CAAX 1)
- ANXA2 (annexin A2)
- KRAS (KRas proto-oncogene, GTPase)
- F9 (coagulation factor IX)
- SERPINF2 (serpin family F member 2)
- DOLK (dolichol kinase)
- TEK (TEK receptor tyrosine kinase)
- RFT1 (RFT1 glycolipid translocator homolog)
- ROPN1L (rhophilin associated tail protein 1 like)
- KAT6B (lysine acetyltransferase 6B)
- RAF1 (Raf-1 proto-oncogene, serine/threonine kinase)
- ACD (ACD shelterin complex subunit and telomerase recruitment factor)
- SOS1 (SOS Ras/Rac guanine nucleotide exchange factor 1)
- FAH (fumarylacetoacetate hydrolase)
- CYP7B1 (cytochrome P450 family 7 subfamily B member 1)
- ATG5 (autophagy related 5)
- RASA2 (RAS p21 protein activator 2)
- RBM8A (RNA binding motif protein 8A)
- F5 (coagulation factor V)
- WRAP53 (WD repeat containing antisense to TP53)
- ASPA (aspartoacylase)
- NOP10 (NOP10 ribonucleoprotein)
- PTPN11 (protein tyrosine phosphatase non-receptor type 11)
- NRAS (NRAS proto-oncogene, GTPase)
- GGCX (gamma-glutamyl carboxylase)
- STIM1 (stromal interaction molecule 1)
- VWF (von Willebrand factor)
- A2ML1 (alpha-2-macroglobulin like 1)
